Immunoglobulin-mediated membranoproliferative glomerulonephritis
Homo sapiens, Orphanet rare diseases and associated genes

A primary form of membranoproliferative glomerulonephritis (MPGN) characterized by deposition in the renal glomeruli of immunoglobulin with complement fractions, especially C3. Clinical presentation may range from nephrotic syndrome and acute kidney injury to asymptomatic proteinuria and hematuria.

Identifier: ORPHA:329903
Parent terms: is a Primary membranoproliferative glomerulonephritis

Associated genes (1):
- DGKE (diacylglycerol kinase epsilon): disease-causing germline mutation(s), PMID:23274426
